# hypoxanthine salvage

Organism: Macaca mulatta
Source: Gene Ontology annotations
Aspect: biological process
Evidence codes: IEA electronic annotation

Any process that generates hypoxanthine, 6-hydroxy purine, from derivatives of it without de novo synthesis.

Genes annotated directly (1):
- HPRT1 (hypoxanthine phosphoribosyltransferase 1): involved in, IEA

Identifier: GO:0043103
Parent terms: is a purine nucleobase salvage; is a hypoxanthine biosynthetic process
